Organism: Homo sapiens
Source: Harmonizome dataset GO Biological Process Annotations 2025
Set type: biological process
Association: gene-biological process associations from curated gene annotations
Measurement: association by literature curation

Genes (19):
- DHX9 (DExH-box helicase 9)
- HEXIM1 (HEXIM P-TEFb complex subunit 1)
- IFITM3 (interferon induced transmembrane protein 3)
- LARP7 (La ribonucleoprotein 7, transcriptional regulator)
- MDFIC (MyoD family inhibitor domain containing)
- MID2 (midline 2)
- RSF1 (remodeling and spacing factor 1)
- SP100 (SP100 nuclear body protein)
- TARBP2 (TARBP2 subunit of RISC loading complex)
- TRIM11 (tripartite motif containing 11)
- TRIM13 (tripartite motif containing 13)
- TRIM14 (tripartite motif containing 14)
- TRIM21 (tripartite motif containing 21)
- TRIM27 (tripartite motif containing 27)
- TRIM31 (tripartite motif containing 31)
- TRIM32 (tripartite motif containing 32)
- TRIM62 (tripartite motif containing 62)
- UBP1 (upstream binding protein 1)
- ZFP36 (ZFP36 zinc finger CCCH-type)

Set: regulation of viral transcription
Any process that modulates the frequency, rate or extent of the transcription of the viral genome. (Gene Ontology, GO_0046782)
Link: http://amigo.geneontology.org/amigo/term/GO:0046782
